# lactoylglutathione lyase activity

Organism: Escherichia coli K-12
Source: Gene Ontology annotations
Aspect: molecular function
Evidence codes: EXP inferred from experiment; IBA biological aspect of ancestor; IDA direct assay; IEA electronic annotation

Catalysis of the reaction: (R)-S-lactoylglutathione = glutathione + methylglyoxal.

Genes annotated directly (1):
- gloA (lactoylglutathione lyase): enables, EXP PMID:10913283; IDA PMID:9628737; IEA; IBA

Identifier: GO:0004462
Parent terms: is a carbon-sulfur lyase activity
